# hypertrophic cardiomyopathy 26

Organism: Mus musculus
Source: Alliance of Genome Resources disease annotations
Evidence codes: IEA electronic annotation

A familial hypertrophic cardiomyopathy that has material basis in heterozygous mutation in the FLNC gene on chromosome 7q32.

Associated genes (1):
- Flnc (filamin C, gamma): implicated via orthology, IEA based on FLNC (Hsa)

Identifier: DOID:0110327
Synonyms: CMH26; familial hypertrophic cardiomyopathy 26
Parent terms: is a familial hypertrophic cardiomyopathy; is a restrictive cardiomyopathy
